microRNA set: LRRC16A
Species: Homo sapiens
Database: miEAA, NPInter precursor

microRNAs (4):
- hsa-mir-210
- hsa-mir-107
- hsa-mir-411
- hsa-mir-6838
